Organism: Homo sapiens
Source: miEAA, GO Annotations indirect mature

microRNAs (1):
- hsa-miR-335-5p

microRNA set: IgD immunoglobulin complex (GO:0071738)
